# valyl-tRNA aminoacylation

Organism: Mus musculus
Source: Gene Ontology annotations
Aspect: biological process
Evidence codes: IBA biological aspect of ancestor; IEA electronic annotation

The process of coupling valine to valyl-tRNA, catalyzed by valyl-tRNA synthetase. The valyl-tRNA synthetase is a class-I synthetase. The activated amino acid is transferred to the 2'-OH group of a valine-accetping tRNA. The 2'-O-aminoacyl-tRNA will ultimately migrate to the 3' position via transesterification.

Genes annotated directly (2):
- Vars1 (valyl-tRNA synthetase 1): involved in, IEA; IBA
- Vars2 (valyl-tRNA synthetase 2, mitochondrial): involved in, IEA; IBA

Identifier: GO:0006438
Parent terms: is a tRNA aminoacylation for protein translation
